NCI-SNU-1
Homo sapiens, Harmonizome dataset COSMIC Cell Line Gene Mutation Profiles

Set type: cell line
Association: gene-cell line associations by mutation of gene in cell line
Measurement: gene mutation by data aggregation

Genes (2097):
A2ML1, AAMP, AARSD1, AASDHPPT, ABCA1, ABCA10, ABCA13, ABCA3, ABCA4, ABCA6, ABCB4, ABCB5, ABCC1, ABCC10, ABCC2, ABCF2, ABHD1, ABHD14B, ABI3BP, ABLIM3, ACACB, ACAD10, ACAD11, ACADS, ACADSB,
ACAN, ACOT4, ACOT7, ACOX1, ACSM4, ACTBL2, ACTL7B, ACTR1B, ADAD2, ADAM10, ADAM21, ADAM30, ADAMDEC1, ADAMTS12, ADAMTS15, ADAMTS2, ADAMTSL2, ADARB2, ADCY7, ADD2, ADGRB1, ADGRB3, ADGRE2, ADGRF3, ADGRG7,
ADGRV1, ADH4, ADH6, ADH7, ADNP2, AFAP1L1, AFF2, AFF3, AFG3L2, AFP, AGO2, AGPS, AGRN, AHCY, AHDC1, AHNAK2, AIFM3, AJAP1, AKAP12, AKAP9, AKNA, AKTIP, ALDH16A1, ALDH3A2, ALDH5A1,
ALG10B, ALK, ALKBH1, ALOX12, ALPP, AMER1, AMHR2, AMOTL1, AMZ1, AMZ2, ANGPTL6, ANK1, ANK2, ANK3, ANKEF1, ANKFY1, ANKHD1, ANKHD1-EIF4EBP3, ANKK1, ANKRD17, ANKRD24, ANKRD44, ANKRD50, ANLN, ANO2,
ANO5, ANXA13, ANXA6, ANXA9, AP2A1, AP4B1, APBA1, APBA2, APBB1IP, APBB2, APBB3, APCDD1, APOBR, APOD, APPL2, AQP1, AQP3, ARFGAP3, ARFGEF1, ARFGEF2, ARHGAP18, ARHGAP19, ARHGAP21, ARHGAP25, ARHGAP27,
ARHGAP45, ARHGEF11, ARHGEF17, ARHGEF18, ARHGEF19, ARHGEF2, ARHGEF7, ARID1A, ARID1B, ARID5B, ARIH2, ARL14, ARL4A, ARPP21, ARRDC5, ARSA, ARSI, ARVCF, ASB8, ASCC3, ASH2L, ASIC4, ASPH, ASPM, ASPNAT,
ASTN1, ASXL1, ASXL3, ATAD3A, ATAD5, ATF7IP2, ATM, ATN1, ATOH7, ATOSA, ATP1A3, ATP2A1, ATP2A3, ATP2B2, ATP2C2, ATP4A, ATP5PO, ATP6AP1, ATP6V0A4, ATP6V0E2, ATP6V1B1, ATP7B, ATP8B1, ATP8B2, ATRIP,
ATXN2L, AUH, AVL9, AWAT1, AZIN1, B3GALT1, B3GALT4, B3GNT3, B4GALNT4, BABAM1, BACH2, BAG3, BAG6, BAHCC1, BASP1, BAZ2A, BBS10, BCHE, BCKDHB, BCL11A, BCL9, BCL9L, BCOR, BEST2, BICD2,
BIRC6, BLNK, BLTP1, BMI1, BMP3, BMPER, BNC2, BRAF, BRAT1, BRCA1, BRCA2, BRD9, BRWD1, BTBD16, BTBD17, BTG2, BTN2A1, BTNL3, BTRC, C2CD3, C5, C7, CA11, CA9, CABLES2,
CACNA1A, CACNA1B, CACNA1H, CACNA2D3, CACNG5, CAGE1, CALB2, CAMK2B, CAMK2G, CAMKK2, CAMKV, CAMSAP2, CAMTA2, CAND1, CAND2, CAPN15, CAPN5, CARMIL2, CASKIN2, CATSPER2, CATSPERD, CAVIN4, CC2D1B, CCDC106, CCDC127,
CCDC136, CCDC138, CCDC154, CCDC18, CCDC59, CCDC88C, CCDC89, CCKBR, CCL11, CCL27, CCN4, CCT2, CCT3, CD109, CD151, CD248, CD276, CD300LF, CD4, CD48, CDC14B, CDC20, CDC23, CDC25B, CDC42,
CDC42BPB, CDC45, CDH10, CDH23, CDH26, CDH4, CDH6, CDHR2, CDHR3, CDK10, CDK7, CDKL3, CDNF, CEACAM7, CELSR1, CELSR2, CELSR3, CENPE, CENPF, CENPV, CEP126, CEP128, CEP164, CEP295, CEP97,
CES1, CFAP251, CFAP46, CFAP65, CFAP74, CFAP97, CFB, CFDP1, CFH, CFHR5, CHAF1A, CHD2, CHD4, CHD6, CHD7, CHD9, CHGB, CHI3L2, CHL1, CHPF2, CHRNA4, CHRNA9, CHRNB1, CHRNB3, CHRND,
CHST1, CHST10, CHST12, CHST14, CHST6, CIITA, CIT, CLCA2, CLCN3, CLDN6, CLEC16A, CLEC3A, CLEC4C, CLK1, CLTA, CLTCL1, CMIP, CMTR1, CMYA5, CNKSR3, CNNM4, CNOT1, CNOT2, CNOT4, CNPPD1,
CNPY3, CNTF, CNTFR, CNTN5, CNTNAP1, CNTNAP3, CNTNAP3B, CNTNAP4, COIL, COL11A1, COL18A1, COL1A1, COL23A1, COL2A1, COL4A2, COL6A3, COL7A1, COL9A3, COLEC12, COLGALT2, COLQ, COPS8, COQ7, COQ9, CORO1A,
CPEB1, CPEB2, CPNE2, CPNE3, CPSF7, CPT1C, CPZ, CREB3, CRIM1, CRIPAK, CRKL, CROT, CRTAM, CRY1, CRYBG1, CSF3R, CSK, CSMD1, CSMD2, CSMD3, CSNK1D, CSNK2B, CSPG5, CSRNP3, CSTL1,
CTAG2, CTIF, CTSD, CTSL, CTTN, CTU1, CUBN, CUEDC1, CUL9, CUX1, CWC27, CYP1A2, CYP27A1, CYP27C1, CYP2C19, CYP2C8, CYP39A1, CYP8B1, CYRIB, DAB2IP, DAG1, DAGLA, DAPK1, DCAF5, DCHS1,
DCHS2, DCTN1, DCTN4, DCTN5, DDB1, DDIT3, DDX11, DDX17, DDX19A, DDX24, DDX31, DDX4, DDX46, DENND1A, DENND1C, DENND5A, DEPDC4, DEPDC5, DGKD, DHCR24, DHCR7, DHH, DHX29, DIDO1, DIRAS1,
DIS3L, DISP2, DISP3, DLL4, DMD, DMKN, DMTN, DMWD, DMXL2, DNAAF1, DNAH1, DNAH11, DNAH14, DNAH2, DNAH3, DNAH5, DNAH6, DNAH7, DNAI2, DNAI3, DNAJA3, DNAJC1, DNAJC21, DNAJC5, DOCK10,
DOCK11, DOCK2, DOCK3, DOCK6, DOCK9, DOP1B, DPF3, DPH6, DPP4, DPYSL3, DRC11, DSC2, DSCAM, DSCAML1, DST, DTHD1, DUS2, DUSP19, DVL1, DYNC1H1, DYNC1I2, DYRK4, DYSF, EBF3, ECHDC2,
ECPAS, EDC4, EDEM1, EDN3, EDNRB, EEF1DP1, EEF1G, EFCAB14, EFCAB5, EFCAB7, EHBP1L1, EHD1, EIF3A, ELAVL1, ELAVL3, ELFN2, ELMO3, EMILIN3, EML6, ENPP7, EP400, EP400P1, EPC1, EPHA7, EPHB1,
EPPK1, ERBB4, ERC1, ERN1, ERO1B, ESAM, ESRRG, ESS2, ESYT1, ESYT3, ETV3, EVA1B, EVI5, EXOSC10, EXOSC7, EXPH5, EYS, F8, FABP5, FAF1, FAHD2B, FAM117B, FAM120A, FAM133A, FAM135A,
FAM162B, FAM234B, FANCA, FANCL, FANCM, FARSA, FASN, FASTKD1, FASTKD5, FAT1, FAT3, FAT4, FBF1, FBXL13, FBXL19, FBXO10, FBXO38, FBXO41, FCGBP, FCHSD1, FCN1, FER, FGD4, FGF10, FGF18,
FGF9, FGL1, FGR, FIGN, FKBP3, FLII, FLNA, FLRT3, FLT4, FLYWCH1, FMN1, FMN2, FMNL2, FN1, FNBP1, FNDC3B, FNIP1, FOXB2, FOXJ2, FOXN3, FOXP1, FPR3, FRAS1, FREM2, FRMD4A,
FRMPD4, FRYL, FSD2, FSTL5, FTH1, FUBP1, FXR1, FXYD4, FYB1, FZD4, FZD8, G3BP2, G6PC2, GAB3, GABBR1, GABPB1, GABRA1, GABRD, GABRR3, GALNT11, GALNT15, GALNT17, GALNT6, GALT, GAN,
GARRE1, GAS7, GBE1, GBF1, GBGT1, GBP4, GBP5, GCC2, GCNT2, GDPD1, GDPD4, GFRA3, GGN, GGT5, GHR, GIMAP6, GJA1, GJB3, GLCCI1, GLG1, GLIPR1L1, GLMN, GLS, GLS2, GLYATL1,
GLYR1, GMEB1, GNA15, GNAI3, GNPDA1, GNPTAB, GOLGA3, GOLGA6B, GOLGA6C, GOLGA8A, GOLGB1, GOLM1, GPLD1, GPR155, GPR45, GPR50, GPR55, GPSM3, GRAMD1B, GRAMD2A, GRAMD4, GRB14, GRIA4, GRID2, GRIN2A,
GRIN2D, GRIP1, GRIP2, GRM3, GSK3B, GSTA3, GSTA5, GTF2IRD1, GTF3C1, GTF3C5, GTPBP1, GUCY1A1, GUCY2C, GUCY2F, GUF1, GUK1, GUSB, GXYLT2, H2BC15, H2BC5, HACD3, HACE1, HADH, HAND1, HARBI1,
HAS3, HAUS7, HBE1, HCFC1, HCN1, HDLBP, HEATR5A, HECTD2, HECW1, HELZ, HELZ2, HEPHL1, HERC2, HERC4, HEXD, HEXIM1, HFM1, HGSNAT, HIF3A, HIP1R, HIVEP3, HJV, HK3, HKDC1, HLA-DQB1,
HLA-DQB2, HLA-G, HMGCR, HMX3, HNRNPCL1, HNRNPDL, HNRNPLL, HNRNPUL2, HOMER3, HOOK1, HOXA10, HOXB13, HPD, HPGDS, HPS4, HPX, HRNR, HS6ST3, HSD17B7, HSD17B8, HSP90AB1, HTR3D, HTR6, HUWE1, HYAL1,
HYDIN, ICE1, ICOSLG, IDH3A, IFI16, IFNA4, IFRD2, IFT56, IFT88, IGF2R, IGFBP2, IGFL2, IGFN1, IGSF10, IGSF3, IGSF9B, IL18, IL1RAPL1, IL23R, IL31RA, IL33R, IL38, ILDR1, IMPA1, INF2,
INPP5D, INPP5J, INSC, INSYN2B, INTS1, INTS12, INTS5, INTS7, INTS9, INTU, IP6K2, IQCE, IRAG2, IRGC, IRS4, ISLR, ITGA3, ITGA4, ITGA7, ITGA8, ITGAL, ITGB1, ITGBL1, ITIH1, ITIH3,
ITPR1, ITSN2, IVL, JAK1, JAKMIP3, JARID2, JCHAIN, JMJD4, JPT1, JUNB, KANK1, KANK2, KAT2A, KAT2B, KATNAL2, KATNIP, KBTBD2, KBTBD4, KCNA4, KCNAB1, KCNG4, KCNH6, KCNJ10, KCNJ15, KCNJ8,
KCNK10, KCNMA1, KCNQ4, KCTD13, KDM1A, KDM1B, KDM2B, KDM3A, KDM3B, KDM4C, KDM5B, KDM5D, KDM6B, KDM8, KHDRBS3, KIAA1191, KIAA1549, KIAA1671, KIAA1755, KIF14, KIF15, KIF17, KIF18B, KIF19, KIF20B,
KIF23, KIF2A, KIF3C, KIF7, KIFAP3, KIFC1, KIR2DL3, KIR2DS4, KIR3DL1, KIR3DL3, KIT, KLB, KLC1, KLHL10, KLHL20, KLHL5, KLK11, KMT2A, KMT2C, KMT2D, KMT5A, KNDC1, KPNA2, KRCC1, KRT19,
KRT23, KRT6A, KRT8, KRTAP1-3, KRTAP10-4, KRTAP10-6, KRTAP10-8, KRTAP10-9, KRTAP20-3, KRTAP24-1, KRTAP27-1, KRTAP9-9, KSR1, KSR2, KTN1, LAMA1, LAMA3, LAMA4, LAMA5, LAMB2, LAMC1, LAMP3, LAMTOR1, LARP4, LARP4B,
LATS2, LBP, LCE1F, LCLAT1, LCORL, LCP1, LDB2, LDHAL6B, LETM2, LGI2, LHFPL6, LHX2, LHX9, LILRA1, LILRA4, LILRB3, LIM2, LIMCH1, LIN54, LIPM, LIX1, LLGL1, LMAN2L, LMNA, LMOD2,
LMTK2, LMTK3, LNX2, LOC390956, LONP1, LONRF1, LOXHD1, LOXL4, LPA, LPAR3, LPCAT1, LPCAT2, LPIN3, LPP, LRFN2, LRIT2, LRP1, LRP2, LRP4, LRPPRC, LRRC17, LRRC25, LRRC43, LRRC4C, LRRC63,
LRRC8B, LRRD1, LRRK2, LRRTM4, LTBP2, LTBP3, LUC7L3, LYG1, LYPD6, LYST, LZTS2, MACF1, MACROD1, MACROH2A1, MAD1L1, MAD2L2, MADD, MAGI1, MAGI2, MAGI3, MALT1, MAMSTR, MANBA, MAOA, MAP1A,
MAP1LC3A, MAP2, MAP2K3, MAP3K12, MAP3K14, MAP3K2, MAP3K3, MAP3K4, MAP3K8, MAP4, MAP4K4, MAP7, MAPK14, MAPKBP1, MAPRE3, MAPT, MARCHF4, MARK3, MAVS, MC1R, MCC, MCM9, MCMBP, MDN1, ME1,
MEAK7, MED12, MED12L, MEIS1, MET, METTL6, METTL8, MFN1, MFSD12, MGA, MGAM, MGAT2, MICAL2, MICB, MIER2, MIER3, MINAR1, MIOX, MLH1, MLH3, MLLT6, MMP13, MMP20, MMP23B, MMP24,
MMP26, MMP9, MMRN2, MMS22L, MNMIP1, MOB3C, MOGS, MON2, MORN5, MOS, MPDZ, MPHOSPH6, MPP2, MPP7, MRO, MROH2A, MRPL19, MRPL4, MRPS30, MRTFA, MRTFB, MS4A10, MSH2, MSL2, MSLN,
MTARC1, MTCL1, MTCL2, MTERF1, MTF2, MTHFD1, MTHFR, MTIF2, MTMR10, MTOR, MTSS2, MTUS1, MUC12, MUC16, MUC17, MUC4, MUC5AC, MUC5B, MUC6, MXD1, MYB, MYC, MYCBP2, MYEF2, MYF5,
MYH1, MYH10, MYH14, MYH15, MYH3, MYH9, MYL4, MYL7, MYLIP, MYLK, MYLK2, MYO1F, MYO3B, MYO5A, MYOF, MYOM2, MYOZ1, NAA15, NAA35, NAB2, NADK, NAGLU, NAMPTP1, NAPSB, NAT8,
NAXD, NBEAL2, NBPF10, NBPF9, NCAPD3, NCAPG2, NCF2, NCOA5, NCOA6, NCOR1, NCSTN, NDRG1, NDRG3, NDUFA13, NDUFB9, NDUFS4, NEB, NEDD9, NEFL, NEFM, NEK8, NELFA, NEMF, NET1, NEUROD1,
NEUROD2, NFATC1, NFATC4, NFE2L2, NFIA, NFIC, NFKB1, NFKB2, NFRKB, NGDN, NHLRC2, NHP2, NHSL3, NID1, NID2, NIN, NINJ1, NIPBL, NIPSNAP3A, NLGN2, NLGN4X, NLRP13, NLRP14, NLRP3, NLRP8,
NLRP9, NLRX1, NOC3L, NOL10, NOS3, NOTCH4, NOVA2, NPC1, NPC1L1, NPEPL1, NR0B2, NR1I2, NR2C2, NR4A2, NRAP, NRG1, NRSN1, NRXN2, NSL1, NTAQ1, NTF3, NTM, NTNG1, NTSR1, NUB1,
NUDT17, NUP160, NUP188, NUP205, NUP210, NUP214, NWD1, NWD2, NXF3, OBI1, OBSCN, OGDHL, OLIG3, OR10J5, OR1E2, OR1L1, OR2AG1, OR2F2, OR2M2, OR2S2, OR4A47, OR4E2, OR52I2, OR52R1, OR5AK2,
OR5D16, OR5T2, OR6C65, OR6S1, OR6X1, ORAI1, ORC3, OSBPL1A, OSMR, OVCH1, P2RX1, P4HTM, PACRGL, PACS2, PADI4, PAFAH1B1, PALM2AKAP2, PAMR1, PAN2, PAOX, PAPPA, PAPPA2, PAPSS2, PAQR4, PARD3B,
PARK7, PARP1, PARP14, PARP4, PARS2, PATJ, PAWR, PAX6, PAXBP1, PBRM1, PCDH11Y, PCDH15, PCDH8, PCDH9, PCDHA12, PCDHA13, PCDHA2, PCDHA4, PCDHA7, PCDHB12, PCDHB16, PCDHB18P, PCDHB4, PCDHGA10, PCDHGA4,
PCDHGA7, PCDHGA8, PCDHGA9, PCDHGB7, PCED1B, PCLO, PCM1, PCNT, PCNX1, PCSK5, PCSK6, PCYOX1L, PDCD11, PDE4DIP, PDE6A, PDIA4, PDLIM3, PDXK, PDZRN3, PDZRN4, PEG10, PEG3, PELI1, PELO, PER2,
PEX1, PEX6, PFAS, PFKFB4, PFKP, PHACTR2, PHF3, PHLDA1, PHLPP2, PHOX2B, PIAS4, PID1, PIGB, PIGG, PIGQ, PIGX, PIK3C2A, PIK3CB, PIK3CD, PIK3R1, PIK3R4, PIP4P1, PKD1, PKD1L2, PKD1L3,
PKD2, PKD2L2, PKLR, PKN1, PKN2, PKN3, PKNOX1, PLA2G15, PLA2G2D, PLA2G4E, PLA2G4F, PLAGL1, PLAGL2, PLAU, PLCB4, PLCG1, PLEKHA5, PLEKHG2, PLEKHG3, PLEKHG4B, PLEKHH3, PLEKHN1, PLIN3, PLIN4, PLK3,
PLPP7, PLXNA1, PLXNA3, PLXNA4, PLXNB2, PLXNC1, PLXND1, PML, PNCK, PNLIPRP1, PNMA8B, PNPLA6, POGLUT1, POLD1, POLD2, POLG, POLH, POLR2B, POLR3A, POLR3E, POM121C, POM121L2, POMT2, PORCN, POTEJ,
POU4F1, PPARA, PPARGC1B, PPFIA3, PPFIA4, PPHLN1, PPIP5K2, PPOX, PPRC1, PRDM10, PRDM2, PRDM7, PRDX6, PREPL, PRF1, PRIMA1, PRIMPOL, PRKAG3, PRKCI, PRKCQ, PRKX, PROS1, PRPF3, PRR11, PRR14,
PRR14L, PRR5, PRRC2A, PRRC2B, PRSS27, PRX, PSG1, PSMA8, PSMB11, PSMC2, PSMC4, PSME4, PSORS1C2, PSTPIP2, PTCHD3, PTGES3L, PTGES3L-AARSD1, PTGIS, PTK2B, PTMS, PTOV1, PTPA, PTPDC1, PTPN1, PTPN13,
PTPN6, PTPRD, PTPRE, PTPRO, PTPRR, PTPRT, PTPRZ1, PTTG2, PUDP, PXN, PYGB, PYGO2, QARS, QPCT, QRFPR, QSER1, R3HDM2, RAB11B, RAB19, RAB29, RAB9A, RAD51C, RAD52, RAD54L2, RAI2,
RALGAPA2, RALGAPB, RALGPS1, RANBP2, RANBP6, RASAL3, RASGEF1A, RASSF3, RASSF7, RASSF8, RBFOX1, RBM12B, RBM15, RBM15B, RBM19, RBM20, RBM47, RBMS2, RBMS3, RBP3, RBPJ, RC3H2, RCC1, RCCD1, RDH13,
RECQL4, RELCH, RELL2, RELN, RESP18, REV1, RFC1, RFX7, RFX8, RGL4, RGPD4, RGS22, RGS7BP, RGS9, RHBDD3, RHBDL3, RHOBTB1, RHPN2, RIC3, RICTOR, RIMKLB, RIOK2, RIPK2, RIPK4, RIPOR2,
RLBP1, RLF, RMND1, RNASE11, RNF130, RNF139, RNF148, RNF151, RNF168, RNF169, RNF20, RNF213, ROBO1, ROBO2, ROBO4, ROR1, RP1, RP1L1, RPGRIP1L, RPL22, RPL29, RPS19BP1, RPS26P3, RPS4X, RPS6KA1,
RPS6KA2, RPS6KC1, RPTOR, RRBP1, RRM2B, RRP15, RRP1B, RSBN1L, RSPH4A, RSPO1, RUNX1, RXFP1, RXFP2, RXFP3, RXRG, RYK, RYR1, RYR3, SACS, SAGE1, SALL1, SALL3, SALL4, SARM1, SART3,
SATB1, SBDS, SBF1, SCAF1, SCAF4, SCAPER, SCARA3, SCARA5, SCARB1, SCG2, SCGB3A2, SCLT1, SCLY, SCN1A, SCN5A, SCNN1D, SCT, SDC1, SDF4, SDK1, SDR16C5, SEC14L2, SEC14L6, SEC23B, SEC61B,
SECISBP2L, SELENON, SELPLG, SEMA4F, SEPTIN10, SEPTIN9, SERPINB6, SERPINE2, SERPINI1, SERPINI2, SERTAD3, SETD1A, SETD2, SETDB1, SETDB2, SETX, SEZ6, SEZ6L2, SFSWAP, SFXN5, SGK2, SGO2, SH2D2A, SH2D4A, SH3BP2,
SH3BP5L, SH3PXD2B, SHANK1, SHC3, SHCBP1L, SHPK, SHROOM2, SIAH2, SIGLEC5, SIPA1L1, SIPA1L3, SIRPB1, SKIC3, SKOR1, SLC10A6, SLC12A1, SLC12A6, SLC12A8, SLC16A5, SLC17A5, SLC17A9, SLC18A2, SLC18A3, SLC19A1, SLC19A2,
SLC1A2, SLC1A5, SLC22A14, SLC22A17, SLC23A1, SLC24A1, SLC25A18, SLC25A24, SLC25A25, SLC25A41, SLC25A5, SLC25A52, SLC26A4, SLC26A6, SLC27A1, SLC27A3, SLC2A6, SLC30A5, SLC35H1, SLC37A3, SLC37A4, SLC44A4, SLC45A1, SLC47A1, SLC4A11,
SLC4A3, SLC4A8, SLC5A11, SLC5A2, SLC5A9, SLC60A2, SLC6A15, SLC6A2, SLC6A20, SLC71A2, SLC7A1, SLC7A14, SLC7A2, SLC8A3, SLC9A2, SLC9A6, SLC9C1, SLC9C2, SLC9D1, SLCO3A1, SLCO4A1, SLFN11, SLITRK1, SLITRK2, SLITRK3,
SLITRK5, SLX4, SMAD1, SMAD3, SMAD4, SMAD7, SMARCD2, SMC6, SMCHD1, SMG7, SMO, SMPD1, SNED1, SNIP1, SNRNP35, SNRNP48, SNRNP70, SNRPB2, SNW1, SNX10, SNX21, SNX25, SNX30, SNX6, SNX7,
SOCS6, SORBS2, SORL1, SORT1, SOX15, SOX5, SP6, SPAG16, SPAG17, SPAG4, SPAG5, SPARCL1, SPART, SPATA13, SPATA31D1, SPATA31D4, SPATC1, SPC25, SPDL1, SPDYA, SPDYE6, SPEF2, SPEG, SPIRE1, SPNS1,
SPOPL, SPP1, SPRED2, SPRYD7, SPSB4, SPTBN1, SPTBN2, SPTBN5, SRCAP, SREK1IP1, SRL, SRP68, SRP72, SRPRA, SRR, SRRM2, SSH3, ST6GALNAC5, STARD13, STARD9, STAT1, STAT3, STAT6, STC2, STK16,
STRC, STRN3, STT3A, STX1A, STXBP6, STYXL2, SUGP2, SULF1, SULF2, SULT1B1, SUMF1, SUN1, SUPT16H, SUPV3L1, SUSD3, SUZ12, SV2C, SVEP1, SVIL, SVOPL, SYCP2, SYNE1, SYNE2, SYNJ2, SYT11,
TACR3, TADA2B, TAF1, TAF13, TAF4, TAF5L, TANC1, TAOK2, TARBP1, TARBP2, TAS2R1, TAS2R14, TAS2R46, TASP1, TBC1D21, TBC1D22A, TBCC, TBCD, TBL3, TBR1, TBX3, TCAF2, TCAP, TCEANC2, TCF4,
TCHH, TCHHL1, TCN2, TCP1, TDRD12, TEC, TECPR1, TECTA, TENM2, TESK1, TEX15, TFAP2A, TFAP2B, TFAP2E, TFPI, TFR2, TG, TGFBR2, TGFBR3, TGIF1, TGIF2LY, TGM1, TGM2, TGM3, TGM6,
THAP2, THBS2, THG1L, THRA, TIAM1, TIAM2, TIMM17B, TINAGL1, TJP1, TLE4, TLK2, TLN2, TLR4, TM7SF2, TMC3, TMCO4, TMEM108, TMEM127, TMEM131, TMEM132B, TMEM132D, TMEM143, TMEM154, TMEM203, TMEM207,
TMEM216, TMEM217, TMEM237, TMEM45A, TMEM52, TMEM63C, TMEM82, TMEM8B, TMPRSS11B, TMPRSS13, TMUB1, TMX1, TNFRSF8, TNFSF10, TNMD, TNN, TNNI1, TNR, TNRC6B, TNS1, TNXB, TOM1, TONSL, TOX4, TP53I13,
TP53I3, TP53INP1, TP53RK, TPP2, TPRA1, TPSD1, TPTE, TRAF3, TRAF4, TRAM1L1, TRANK1, TRAPPC6B, TRARG1, TRDN, TRIM49B, TRIM64B, TRIM71, TRIM8, TRIO, TRIOBP, TRIP10, TRIP6, TRMT11, TRMT6, TROAP,
TRPA1, TRPC4, TRPC4AP, TRPC6, TRPM2, TRPM5, TRRAP, TSC22D1, TSGA10, TSGA10IP, TSHZ1, TSHZ2, TSLIG3A, TSPAN16, TSPAN7, TSPEAR, TSSK1B, TSSK2, TSSK6, TTC1, TTC14, TTC19, TTC21A, TTC29, TTC36,
TTK, TTLL12, TTLL6, TTN, TUBA1C, TUBB8, TUBG2, TUBGCP2, TUBGCP4, TULP2, TUT4, TUT7, TXLNB, TXNDC5, TYRP1, U2SURP, UBA7, UBAC1, UBE2G2, UBE2O, UBE2Z, UBE3B, UBE3C, UBE4A, UBE4B,
UBOX5, UBR4, UBXN4, UBXN6, UCP1, UCP3, UFL1, UGCG, UGT1A4, UGT1A7, UGT2B28, UGT2B4, UGT3A1, ULK4, UNC13A, UNC5A, UNC79, UPB1, UPF3A, URB2, USH2A, USP2, USP31, USP32, USP35,
USP4, USP45, USP46, USP54, USP8, USP9Y, UTS2, VAMP2, VARS1, VAT1L, VEZF1, VIL1, VIT, VPS13C, VPS13D, VWA2, VWA3A, VWA3B, VWA5B1, VWA8, VWC2, VWC2L, WAPL, WBP1, WBP1L,
WBP2NL, WBP4, WDFY1, WDFY3, WDR19, WDR24, WDR27, WDR3, WDR48, WDR64, WDR7, WDR75, WDR87, WDR88, WFS1, WHAMM, WIZ, WNK1, WNK2, WNK3, WWC1, WWP1, WWP2, XIRP1, XIRP2,
XKR7, XPO7, XRN1, XRN2, XYLT2, YLPM1, ZBTB1, ZBTB2, ZBTB20, ZBTB34, ZBTB38, ZBTB39, ZBTB4, ZBTB40, ZC3H12B, ZC3H4, ZC3H6, ZC3H7B, ZCCHC3, ZDHHC5, ZEB1, ZFAND4, ZFHX4, ZFP37, ZFYVE16,
ZIC1, ZIK1, ZIM2, ZMIZ1, ZNF106, ZNF135, ZNF14, ZNF141, ZNF142, ZNF175, ZNF18, ZNF184, ZNF195, ZNF211, ZNF217, ZNF236, ZNF251, ZNF275, ZNF292, ZNF318, ZNF319, ZNF335, ZNF337, ZNF343, ZNF397,
ZNF407, ZNF416, ZNF420, ZNF423, ZNF451, ZNF454, ZNF462, ZNF479, ZNF483, ZNF484, ZNF501, ZNF517, ZNF526, ZNF536, ZNF547, ZNF549, ZNF550, ZNF554, ZNF585A, ZNF586, ZNF600, ZNF609, ZNF610, ZNF613, ZNF618,
ZNF621, ZNF627, ZNF629, ZNF638, ZNF678, ZNF689, ZNF697, ZNF700, ZNF708, ZNF714, ZNF74, ZNF780A, ZNF814, ZNF831, ZNF99, ZP1, ZPLD1, ZSWIM2, ZSWIM5, ZSWIM8, ZZEF1, ZZZ3
